TSGA10 (Homo sapiens): relations recorded in curated interaction databases

TSGA10 interacts with AARD (IntAct/BioGRID) [PMID 32296183]; ACTG1 (BioGRID) [PMID 20797700]; ATF2 (BIND) [PMID 15546613]; AXIN1 (BioGRID) [PMID 26871637]; AXIN2 (IntAct/BioGRID) [PMID 32296183]; BCL6B (IntAct/BioGRID) [PMID 25416956]; BIRC2 (IntAct/BioGRID) [PMID 21516116, 25416956]; CBX8 (IntAct/BioGRID) [PMID 25416956]; CBY2 (IntAct/BioGRID) [PMID 25416956]; CCDC136 (IntAct/BioGRID) [PMID 30886144, 32296183]; CCDC33 (BioGRID) [PMID 25416956]; CCDC88B (IntAct/BioGRID) [PMID 32296183]; CCHCR1 (IntAct/BioGRID) [PMID 25416956, 29892012, 32296183]; CDC73 (IntAct/BioGRID) [PMID 25416956, 25910212]; CDK18 (IntAct/BioGRID) [PMID 25416956]; CDSN (BioGRID) [PMID 32296183]; CENPQ (BioGRID) [PMID 33961781]; CEP44 (IntAct/BioGRID) [PMID 25416956, 32296183]; CEP57 (IntAct/BioGRID) [PMID 32296183]; CEP57L1 (IntAct/BioGRID) [PMID 25416956]; COG6 (IntAct/BioGRID) [PMID 32296183]; CREB5 (IntAct/BioGRID) [PMID 25416956]; CTNNB1 (BIND) [PMID 15735679]; DISC1 (IntAct/BioGRID) [PMID 32296183]; E2F1 (BIND) [PMID 11799067, 15619620].
TSGA10 interacts with E2F3 (BIND) [PMID 11799067]; E2F4 (BIND) [PMID 11799067, 15525513, 15782160]; ESR1 (BIND) [PMID 15345050]; FAM161A (IntAct/BioGRID) [PMID 25416956]; FAM161B (IntAct/BioGRID) [PMID 32296183]; FBF1 (IntAct/BioGRID) [PMID 25416956]; FLI1 (BIND) [PMID 16007217]; FLNA (BioGRID) [PMID 20797700]; FOXO3 (BIND) [PMID 15688014]; GOLGA2 (IntAct/BioGRID) [PMID 32296183]; HDAC4 (IntAct/BioGRID) [PMID 32296183]; HDX (IntAct/BioGRID) [PMID 32296183]; HIF1A (BIND/IntAct/HPRD) [PMID 15780936, 16777103]; HNRNPM (IntAct/BioGRID) [PMID 32296183]; HOOK2 (IntAct/BioGRID) [PMID 32296183]; JRK (IntAct/BioGRID) [PMID 32296183]; JUN (BIND) [PMID 15546613]; KANK2 (IntAct/BioGRID) [PMID 32296183]; KIAA1328 (IntAct/BioGRID) [PMID 32296183]; KIFC3 (IntAct) [PMID 30886144]; KRT6A (BioGRID) [PMID 26871637]; KRT76 (IntAct/BioGRID) [PMID 32296183]; LMNA (BioGRID) [PMID 24623722]; LZTS1 (IntAct/BioGRID) [PMID 32296183]; MAD1L1 (IntAct/BioGRID) [PMID 32296183].
TSGA10 interacts with MATR3 (IntAct/BioGRID) [PMID 32296183]; MBD1 (BIND) [PMID 14633992]; MBD2 (BIND) [PMID 14633992]; MBD3 (BIND) [PMID 14633992]; MBD3L1 (IntAct/BioGRID) [PMID 32296183]; MECP2 (BIND) [PMID 14633992]; MID2 (IntAct/BioGRID) [PMID 21516116, 25416956]; MYC (BIND) [PMID 15780936]; MYH9 (BioGRID) [PMID 20797700]; MYL6 (BioGRID) [PMID 20797700]; NAB2 (IntAct/BioGRID) [PMID 32296183]; OBSL1 (BioGRID) [PMID 20797700]; PAK5 (IntAct/BioGRID) [PMID 32296183]; PIBF1 (BioGRID) [PMID 32296183]; PKN1 (IntAct/BioGRID) [PMID 32296183]; PLEC (BioGRID) [PMID 20797700]; PLEKHA7 (IntAct/BioGRID) [PMID 32296183]; POLR2A (BIND) [PMID 15899964]; PPHLN1 (IntAct/BioGRID) [PMID 25416956]; PPP1R13B (IntAct/BioGRID) [PMID 32296183]; PPP1R18 (IntAct/BioGRID) [PMID 25416956]; PRDM14 (IntAct/BioGRID) [PMID 32296183]; PRDM6 (IntAct/BioGRID) [PMID 32296183]; PRPF31 (IntAct/BioGRID) [PMID 25416956, 25910212]; PTEN (BioGRID) [PMID 30631154].
TSGA10 interacts with RBAK (IntAct/BioGRID) [PMID 32296183]; RBL2 (BIND) [PMID 15525513]; RCOR3 (IntAct/BioGRID) [PMID 25416956]; RNF6 (BioGRID) [PMID 26871637]; RTP5 (IntAct/BioGRID) [PMID 25416956]; SCEL (IntAct/BioGRID) [PMID 25416956]; SIGMAR1 (HPRD) [PMID 16189514]; SORBS3 (IntAct/BioGRID) [PMID 32296183]; SP1 (BIND) [PMID 15780936]; SYT6 (IntAct/BioGRID) [PMID 25416956]; TAF1 (BIND) [PMID 15899964, 15988478]; TCEA2 (IntAct/BioGRID) [PMID 25416956]; TLE5 (IntAct/BioGRID) [PMID 25416956]; TP53 (BIND) [PMID 15780936, 16009130]; TP53BP2 (BioGRID) [PMID 32296183]; TRIM14 (IntAct/BioGRID) [PMID 32296183]; TRIM29 (IntAct/BioGRID) [PMID 16189514]; TRIM54 (IntAct) [PMID 30886144]; TUBA3C (BioGRID) [PMID 20797700]; TUBB (BioGRID) [PMID 20797700]; VIM (BioGRID) [PMID 20797700]; ZBTB24 (IntAct/BioGRID) [PMID 25416956]; ZBTB26 (IntAct/BioGRID) [PMID 32296183]; ZBTB38 (IntAct/BioGRID) [PMID 25416956]; ZBTB39 (IntAct/BioGRID) [PMID 32296183].
TSGA10 interacts with ZNF124 (IntAct/BioGRID) [PMID 25416956]; ZNF2 (IntAct/BioGRID) [PMID 25416956]; ZNF205 (IntAct/BioGRID) [PMID 32296183]; ZNF23 (IntAct/BioGRID) [PMID 32296183]; ZNF410 (IntAct/BioGRID) [PMID 25416956, 32296183]; ZNF417 (IntAct/BioGRID) [PMID 25416956]; ZNF426 (IntAct/BioGRID) [PMID 21516116, 25416956]; ZNF438 (IntAct/BioGRID) [PMID 32296183]; ZNF490 (IntAct/BioGRID) [PMID 25416956]; ZNF544 (IntAct/BioGRID) [PMID 25416956]; ZNF587 (IntAct/BioGRID) [PMID 25416956]; ZNF599 (IntAct/BioGRID) [PMID 25416956]; ZNF670 (IntAct/BioGRID) [PMID 25416956].